Organism: Danio rerio
Source: ZFIN single-gene phenotypes, by affected structure or process
Aspect: biological process

Genes whose perturbation gives this phenotype (1):
- oxt (oxytocin): (disrupted) AB + MO1-oxt ZDB-PUB-101201-14

Further genes annotated to more specific terms (26):
casr mcu foxi3a cnnm2a atp6v1aa pth1a grinaa slc39a6 trpv6 dmd wwox stc1l slc4a1b cnnm2b slc12a10.2 slc39a7 homer1b bcl2l16 slc9a3.2 slc39a5 trpm7 gcm2 grip2a mir3906 nr3c1
ap1b1

Phenotype: monoatomic ion homeostasis
Any process involved in the maintenance of an internal steady state of monoatomic ions within an organism or cell. Monatomic ions (also called simple ions) are ions consisting of exactly one atom.
Identifier: GO:0050801
Parent terms: is a chemical homeostasis
Child terms with annotated genes: intracellular monoatomic ion homeostasis (12); monoatomic cation homeostasis (26)
